14996721-Table1a
Homo sapiens, Harmonizome dataset GeneSigDB Published Gene Signatures

Study: PMID:14996721
Link: http://genesigdb.org/genesigdb/signaturedetail.jsp?signatureId=14996721-Table1a
Set type: PubMedID
Association: gene-PubMedID associations by PubMedID of publication reporting gene signature
Measurement: association by data aggregation

Genes (12):
CENPF, CKS1B, FN1, FOSL1, HMGA1, ITGA3, ITGB8, SERPINE1, TGFBI, TUBA1B, VCAN, VIM
